Relations of Saccharomyces cerevisiae ATG13 in curated interaction databases, through Pathway Commons

ATG13 interacts with ART5 (IntAct) [PMID 17559233]; BET1 (BioGRID) [PMID 23904270]; CCR4 (BioGRID) [PMID 29158339]; CDC25 (IntAct) [PMID 17559233]; CDH1 (IntAct) [PMID 17559233]; COG2 (IntAct/BioGRID) [PMID 10688190]; HLR1 (IntAct) [PMID 17559233]; LRE1 (IntAct) [PMID 17559233]; LSP1 (IntAct) [PMID 17559233]; MAF1 (IntAct) [PMID 17559233]; MCM10 (IntAct) [PMID 17559233]; MHP1 (IntAct) [PMID 17559233]; MKS1 (IntAct) [PMID 17559233]; NAB2 (BioGRID) [PMID 19840948]; NPR1 (IntAct) [PMID 17559233]; PEF1 (IntAct) [PMID 17559233]; PTK1 (IntAct) [PMID 17559233]; PTK2 (IntAct) [PMID 17559233]; RAI1 (IntAct) [PMID 17559233]; RBL2 (IntAct) [PMID 17559233]; RCN2 (IntAct) [PMID 17559233]; ROD1 (IntAct) [PMID 17559233]; RPS3 (IntAct) [PMID 17559233]; SAP1 (IntAct) [PMID 17559233]; SLX4 (IntAct) [PMID 17559233].
ATG13 interacts with SND1 (IntAct) [PMID 17559233]; SNT1 (IntAct) [PMID 17559233]; SSA1 (IntAct) [PMID 17559233, 19536198]; SSA2 (IntAct) [PMID 17559233]; SYT1 (IntAct) [PMID 17559233]; UTP6 (IntAct) [PMID 17559233]; XBP1 (IntAct) [PMID 17559233].